Organism: Homo sapiens
Source: Enrichr library BioPlanet 2019
Set type: genes taking part in a curated pathway
Resource: https://tripod.nih.gov/bioplanet/

Genes (17):
CDK1 GRB2 HRAS INS INSR KRAS MAP2K1 MAP2K2 MAPK1 MAPK3 NRAS RAF1 SHC1 SHC2 SHC3 SOS1 YWHAB

Set: SHC-related events
